Caroli disease
Rattus norvegicus, Rat Genome Database disease ontology annotations

A bile duct disease that is characterized by abnormal dilatation of the intrahepatic bile ducts.

Identifier: DOID:0050876
Synonyms: Caroli's disease; Carolis Disease
Parent terms: is a ciliopathy; is a choledochal cyst
Evidence codes: IEP expression pattern; ISO sequence orthology

Genes annotated directly (3):
- Angpt2 (angiopoietin 2): IEP PMID:16628643
- Pkhd1 (PKHD1 ciliary IPT domain containing fibrocystin/polyductin): ISO from ClinVar PMID:12846734
- Wdr19 (WD repeat domain 19): ISO PMID:25726036
